Organism: Homo sapiens
Source: Orphanet rare diseases and associated genes

Associated genes (1):
- EMG1 (EMG1 N1-specific pseudouridine methyltransferase): disease-causing germline mutation(s), PMID:19463982

Disease: Bowen-Conradi syndrome
A rare developmental defect during embryogenesis characterized by moderate to severe prenatal and postnatal growth retardation, microcephaly, a distinctive facial appearance, profound psychomotor delay, hip and knee contractures and rockerbottom feet.
Identifier: ORPHA:1270
Parent terms: is a Syndrome with microcephaly as a major feature; is a Multiple congenital anomalies/dysmorphic syndrome-intellectual disability; is a Genetic multiple congenital anomalies/dysmorphic syndrome-intellectual disability
